Organism: Homo sapiens
Source: ChEA3 tissue library, innate immunity
Content: genes co-expressed with the factor in samples of this tissue

Co-expressed genes (300):
CTD-3105H18.14 ANAPC1P1 RP11-507K13.6 S100G RP11-351O1.4 MTCO2P23 RP11-134E15.1 MTCO1P23 MTATP6P23 DYNLL1P7 SNRPEP7 C4orf50 RP11-349G13.1 SLC25A6P3 HMGB3P6 ZNF736P9Y GAPDHP45 RP11-746M1.8 RP11-413E1.2 CTB-88F18.4 SPTLC1P5 RP11-585F1.8 RP11-5G18.2 CTD-3105H18.4 TRGVB
NLRP5 RP11-368P15.1 RP5-961K14.1 PCNPP1 RP11-278L15.7 RP1-34B20.4 AC114755.7 RP11-361F15.5 RP11-252I14.2 DUTP2 OSTCP6 AC138645.1 RPL7P46 RP11-120J4.1 RP5-1049G16.4 PIWIL1 PSMA2P3 L34079.2 HNRNPA1P70 BCAS2P1 RP11-113K21.1 RP11-139K1.2 AC013267.1 DPPA2 AC009120.3
PABPC1P3 RP11-707G14.8 CTD-3107M8.2 CDC20 ACTBP12 RP1-209B5.2 CCNB2P1 RP13-383K5.4 ARSF IRX4 MC5R RP1-181J22.1 RPSAP57 SSX1 CTC-281F24.2 RP1-28C20.1 SNRPGP18 RP11-3L10.3 CIDEC HMGB2P1 ATP8B5P RP3-401D24.1 RNF26 HMGN2P32 RP11-799D4.1
AKR7L ST13P11 RP11-490D19.8 CHCHD2P11 GAPDHS CTD-2518G19.1 NDUFA9P1 MOCS3 RP11-553N16.1 FRG1GP RP11-26H16.1 ZNF890P GAL3ST1 ZNF550 RPL23AP63 RP11-509M23.1 AC002069.5 MUC15 PTTG3P AC254944.1 MEAK7 UNC5CL AC129778.2 KIF24 AC093106.4
SPDYE20P PRDM6 AMY1B RP11-467I20.3 AMY1A RP11-46A10.8 RP11-79P5.3 FAM24B SRP54-AS1 AC025750.5 RPS24P6 HNRNPA1P61 ARL4AP2 RP1-232L24.4 ZNF845 ACP6 TTLL2 RPL7P33 AC104843.3 CTC-359D24.3 KIF20A RP11-466F5.6 SLC35G2 RPL29P25 RP1-273G13.1
ZNF723 KNG1 KB-226F1.4 PGAM1P10 RP11-420H19.3 COX7B2 DEPDC1B RP11-40H20.5 KRT17P5 TROAP SLC4A1APP1 IFITM9P AC243945.1 RP11-1396O13.2 KRT17P7 RP11-119H12.1 FRG1DP GAPDHP20 ANKRD20A8P LLGL2 PTTG1 ZNF732 ATP5MFP6 XXBAC-BCX105G6.12 RASSF1
RP11-347C18.1 RP11-486A14.1 RP11-430C7.2 ZNF695 COX19 CRB3 GAPDHP23 SCGB1A1 ATP6V1E1P1 RTBDN SERPINB5 PHB1P21 CCNJP2 UBE2CP2 AKR1E2 EXD1 PPIAP32 ZNF823 HNRNPA1P71 HNRNPA1P2 FRMPD2 RP11-302B13.5 AC004453.8 MCCC1 RP11-506B6.7
RP11-343C2.9 SNTN CNKSR1 NPRL2 ZNF20 RP11-475E11.2 AC243687.1 RP4-612B15.2 RP11-522B15.6 NPFFR2 DHODH TAF7L HMGB1P1 ZNF3 ACTG1P23 PPP1R1C AC010412.1 AC022405.1 TRIM60 ENPP7P1 ACER1 AC090804.1 RPL17P50 CBY3 CTD-2369P2.10
SLC7A5P2 C4orf33 GUSBP1 CTD-2290C23.1 CTC-539A10.7 ZNF45 H3C4 C6orf163 NPM1P12 AC023491.2 HNRNPA1P37 RP11-462L8.2 ANKRD62 ADAM20 ZW10 RP11-570L14.1 WDR45BP1 DCP1B RP11-440K22.1 ABBA01000934.1 RP11-165H4.2 TPK1 CDHR4 CCNP PRIM2
GPAA1P2 RP11-514P8.7 RPS18P9 CTD-2583A14.10 TOGARAM1 RP11-156P1.2 KANSL2 CRNKL1 TMPRSS12 AC068044.1 CASP14 RNF8 HDAC8 LEAP2 DMBT1L1 RP11-641C17.2 GOT1 C11orf71 PMS2P9 MTIF2 OR7A5 AC138517.6 PYGM FLJ42102 LGR6
SLC25A6P2 PSORS1C1 TCAM1P GPS2P1 RP11-134K1.2 PLA2G4E RP5-1147A1.1 RPL7P24 PPM1D ZNF682 CLDN18 CYP2W1 ZNF224 RP11-270M14.1 FSD2 TCEAL6 KRTAP9-6 CCDC60 FAM227B H4C16 RP4-641G12.4 CEACAM5 ZFR2 WDR73 VANGL1
RBBP5 SPMIP8 TPO RPL21P40 BCO2 CYP4A11 GPN1 AMT SMG1P5 TMEM210 STKLD1 TEX35 CCNB2 PRR19 RBM34 AP006285.1 AP006285.2 C3orf49 YIPF3 RPL36AP45 H2AC25 HNF1A TFAP2E PRND ZNF486

Transcription factor: ZNF625 (zinc finger protein 625)
